18006812-TableS4
Homo sapiens, Enrichr library GeneSigDB

Study: PMID:18006812
Set type: gene signatures transcribed from tables of published papers
Resource: https://pubmed.ncbi.nlm.nih.gov/22110038/

Genes (75):
ABCC3, ABLIM2, AC005822.1, AC233309.1, ACHE, AGAP11, AL121675.1, ALDH1A2, ARRDC4, ATF3, ATN1, BMS1P1, C18orf54, C1QTNF1, C1RL, C2CD2, CADM3, CBLN3, COL27A1, COL8A2, CTR9, DAAM2, DES, DNM1, DSP,
EDN1, EDNRB, EFHD1, EGFLAM, EN1, EP300, FGF11, FLT4, FOXF2, FYCO1, GATM, GLB1L, HSPB6, HYCC1, IGDCC4, ITIH5, KRT82, LIFR, MCF2L, MEDAG, MERTK, MINK1, MMP25, MT3, MTARC2,
NEURL1B, NFIA, NR2F2, OLFM1, PDE6G, PDP2, PLCXD3, POLR2A, PPIL3, PRR12, RAMP3, RNF125, RP5-1120P11.3, RPS17P5, SERPINA3, SHOX2, SNAP91, SNCAIP, SOX8, TNS1, TNS2, TP53, TTLL4, TUBB4A, WASF2
